Set: egf-induced
Species: Homo sapiens
Database: Harmonizome dataset Phosphosite Textmining Biological Term Annotations
Set type: biological term
Association: protein-biological term associations by occurrence of biological term in abstracts of publications describing phosphosite on protein
Measurement: association by text-mining

Genes (81):
- ACTN4 (actinin alpha 4)
- AKT1 (AKT serine/threonine kinase 1)
- AR (androgen receptor)
- ARHGAP35 (Rho GTPase activating protein 35)
- ARHGEF4 (Rho guanine nucleotide exchange factor 4)
- ASAP3 (ArfGAP with SH3 domain, ankyrin repeat and PH domain 3)
- ATF1 (activating transcription factor 1)
- ATF2 (activating transcription factor 2)
- BRAF (B-Raf proto-oncogene, serine/threonine kinase)
- BTG2 (BTG anti-proliferation factor 2)
- CAPN2 (calpain 2)
- CAV1 (caveolin 1)
- CBL (Cbl proto-oncogene)
- CFL1 (cofilin 1)
- CREB1 (cAMP responsive element binding protein 1)
- CTNNB1 (catenin beta 1)
- EFHD2 (EF-hand domain family member D2)
- EGFR (epidermal growth factor receptor)
- ELK1 (ETS transcription factor ELK1)
- ENAH (ENAH actin regulator)
- EP300 (EP300 lysine acetyltransferase)
- ERBB2 (erb-b2 receptor tyrosine kinase 2)
- FLNA (filamin A)
- FLOT1 (flotillin 1)
- FLOT2 (flotillin 2)
- FOXO1 (forkhead box O1)
- FYN (FYN proto-oncogene, Src family tyrosine kinase)
- GAB1 (GRB2 associated binding protein 1)
- GATA1 (GATA binding protein 1)
- GGA3 (golgi associated, gamma adaptin ear containing, ARF binding protein 3)
- GJA1 (gap junction protein alpha 1)
- GRB2 (growth factor receptor bound protein 2)
- GSK3A (glycogen synthase kinase 3 alpha)
- GSK3B (glycogen synthase kinase 3 beta)
- H2BC3 (H2B clustered histone 3)
- H3-3B (H3.3 histone B)
- H3C1 (H3 clustered histone 1)
- ITGB4 (integrin subunit beta 4)
- JUN (Jun proto-oncogene, AP-1 transcription factor subunit)
- LIMA1 (LIM domain and actin binding 1)
- MAGEA11 (MAGE family member A11)
- MAPK1 (mitogen-activated protein kinase 1)
- MAPK14 (mitogen-activated protein kinase 14)
- MAPK3 (mitogen-activated protein kinase 3)
- MAPK8 (mitogen-activated protein kinase 8)
- MET (MET proto-oncogene, receptor tyrosine kinase)
- MYC (MYC proto-oncogene, bHLH transcription factor)
- NFKBIA (NFKB inhibitor alpha)
- NOS1 (nitric oxide synthase 1)
- PAK1 (p21 (RAC1) activated kinase 1)
- PAK2 (p21 (RAC1) activated kinase 2)
- PDE4D (phosphodiesterase 4D)
- PIP5K1C (phosphatidylinositol-4-phosphate 5-kinase type 1 gamma)
- PLCG1 (phospholipase C gamma 1)
- PLD1 (phospholipase D1)
- PRKCD (protein kinase C delta)
- PRKCE (protein kinase C epsilon)
- PRKCZ (protein kinase C zeta)
- PRKD1 (protein kinase D1)
- PTK2 (protein tyrosine kinase 2)
- PTPN11 (protein tyrosine phosphatase non-receptor type 11)
- PTPRR (protein tyrosine phosphatase receptor type R)
- PXN (paxillin)
- RAF1 (Raf-1 proto-oncogene, serine/threonine kinase)
- RET (ret proto-oncogene)
- RPS6KA1 (ribosomal protein S6 kinase A1)
- RPS6KA5 (ribosomal protein S6 kinase A5)
- RPS6KB1 (ribosomal protein S6 kinase B1)
- SCNN1B (sodium channel epithelial 1 subunit beta)
- SH2D3C (SH2 domain containing 3C)
- SHC1 (SHC adaptor protein 1)
- SPHK2 (sphingosine kinase 2)
- SPRY2 (sprouty RTK signaling antagonist 2)
- SRC (SRC proto-oncogene, non-receptor tyrosine kinase)
- SRPK1 (SRSF protein kinase 1)
- STAT1 (signal transducer and activator of transcription 1)
- STAT3 (signal transducer and activator of transcription 3)
- STAT5A (signal transducer and activator of transcription 5A)
- STAT5B (signal transducer and activator of transcription 5B)
- TGFB1I1 (transforming growth factor beta 1 induced transcript 1)
- TNK2 (tyrosine kinase non receptor 2)
